# physical disorder

Organism: Mus musculus
Source: Alliance of Genome Resources disease annotations
Further genes annotated only to more specific terms: 1489
Evidence codes: IEA electronic annotation; TAS traceable author statement

A disease that has material basis in a genetic abnormality, error with embryonic development, infection or compromised intrauterine environment.

Associated genes (3):
- Bhlha9 (basic helix-loop-helix family, member a9): implicated via orthology, IEA based on BHLHA9 (Hsa)
- Bmp4 (bone morphogenetic protein 4): implicated, TAS (Bmp4<tm4Blh>) PMID:23028455
- Fgfr1 (fibroblast growth factor receptor 1): implicated via orthology, IEA based on FGFR1 (Hsa)

Identifier: DOID:0080015
Synonyms: congenital disorder
Parent terms: is a disease
Child terms with annotated genes: congenital hypothyroidism (41); congenital stationary night blindness (16); visceral heterotaxy (64); congenital adrenal insufficiency (1); congenital muscular dystrophy (32); orofacial cleft (71); congenital generalized lipodystrophy (7); severe congenital neutropenia (17); primary congenital glaucoma (7); congenital bile acid synthesis defect (6); congenital intrinsic factor deficiency (1); congenital adrenal hyperplasia (20); spondyloepiphyseal dysplasia with congenital joint dislocations (1); renal-hepatic-pancreatic dysplasia (2); omphalocele (1); agnathia-otocephaly complex (3); congenital stromal corneal dystrophy (1); lethal congenital contracture syndrome (13); congenital chylothorax (2); congenital hereditary endothelial dystrophy of cornea (1); autosomal recessive congenital ichthyosis (27); congenital central hypoventilation syndrome (5); T-cell immunodeficiency, congenital alopecia, and nail dystrophy (1); congenital diarrhea (19); immune dysregulation, neurodevelopmental defects, and colitis (1); neural tube defect (50); Compton-North congenital myopathy (1); congenital myopathy 4A (2); congenital fibrosis of the extraocular muscles (12); bladder exstrophy-epispadias-cloacal exstrophy complex (1); cleft palate-lateral synechia syndrome (1); multiple congenital anomalies-hypotonia-seizures syndrome (4); nonsyndromic congenital nail disorder (4); caudal regression syndrome (2); autosomal dominant congenital deafness with onychodystrophy (1); arthrogryposis multiplex congenita (61); lethal congenital glycogen storage disease of heart (3); congenital amegakaryocytic thrombocytopenia (2); developmental and epileptic encephalopathy 117 (1); congenital hypotrichosis with juvenile macular dystrophy (1); congenital mirror movement disorder (4); palmoplantar keratoderma and congenital alopecia 1 (1); congenital leptin deficiency (1); epidermolysis bullosa with congenital localized absence of skin and deformity of nails (1); large congenital melanocytic nevus (2); congenital contractural arachnodactyly (1); congenital sucrase-isomaltase deficiency (1); congenital lactase deficiency (1); cryptophthalmia (4); congenital bilateral absence of vas deferens (2); MLS syndrome (4); severe congenital encephalopathy due to MECP2 mutation (1); congenital megabladder (1); blepharophimosis (7); Klippel-Feil syndrome (4); imperforate anus (18); hypospadias (32); gastroschisis (5); polydactyly (39); congenital toxoplasmosis (1)
